absent subcutaneous adipose tissue
Mus musculus, Mouse Genome Informatics, Mammalian Phenotype annotations of single-gene genotypes

absence of adipose tissue beneath the skin

Identifier: MP:0008843
Synonyms: absent hypodermal fat layer; absent panniculus adiposus; absent subcutaneous fat layer
Parent terms: is a abnormal subcutaneous adipose tissue amount

Genes whose perturbation gives this phenotype (21):
- Lmna (lamin A): Lmna<tm2Stw>/Lmna<tm2Stw> PMID:12748643
- Psmb10 (proteasome (prosome, macropain) subunit, beta type 10): Psmb10<Tub6>/Psmb10<Tub6> PMID:29654304
- Mcoln1 (mucolipin 1): Mcoln1<tm1Sasl>/Mcoln1<tm1Sasl> PMID:17924347
- Chd2 (chromodomain helicase DNA binding protein 2): Chd2<Gt(RRBO46)Byg>/Chd2<+> PMID:18386809
- Arhgap1 (Rho GTPase activating protein 1): Arhgap1<tm1Yizh>/Arhgap1<tm1Yizh> PMID:17227869
- Zmpste24 (zinc metallopeptidase, STE24): Zmpste24<tm1Otin>/Zmpste24<tm1Otin> PMID:11923874
- Pparg (peroxisome proliferator activated receptor gamma): Pparg<tm2(tTA)Yba>/Pparg<+> PMID:17921248
- Dguok (deoxyguanosine kinase): Dguok<tm1.1Anka>/Dguok<tm1.1Anka> PMID:31127938
- Twist2 (twist basic helix-loop-helix transcription factor 2): Twist2<tm1(cre)Dor>/Twist2<tm1(cre)Dor> PMID:12553906
- Hnf1a (HNF1 homeobox A): Hnf1a<tm1Mya>/Hnf1a<tm1Mya> PMID:8598044; Hnf1a<tm2Mya>/Hnf1a<tm2Mya> PMID:8598044
- Pou3f2 (POU domain, class 3, transcription factor 2): Pou3f2<tm1Tno>/Pou3f2<tm1Tno> PMID:8543155
- Ikbkg (inhibitor of kappaB kinase gamma): Ikbkg<tm1Mka>/Ikbkg<+> PMID:10911991
- Smtn (smoothelin): Smtn<tm1Gve>/Smtn<tm1Gve> PMID:16285958
- Cav1 (caveolin 1, caveolae protein): Cav1<tm1Mls>/Cav1<tm1Mls> PMID:11739396
- Lipa (lipase A, lysosomal acid type): Lipa<tm1Hodu>/Lipa<tm1Hodu> PMID:11290820
- Tk2 (thymidine kinase 2, mitochondrial): Tk2<tm1Anka>/Tk2<tm1Anka> PMID:18434326
- Gabbr1 (gamma-aminobutyric acid type B receptor subunit 1): Gabbr1<tm1Dgen>/Gabbr1<tm1Dgen>
- Zfp36 (zinc finger protein 36): Zfp36<tm1Pjb>/Zfp36<tm1Pjb> PMID:8630730
- Agpat2 (1-acylglycerol-3-phosphate O-acyltransferase 2): Agpat2<tm1Garg>/Agpat2<tm1Garg> PMID:19187773
- Lef1 (lymphoid enhancer binding factor 1): Lef1<tm1Rug>/Lef1<tm1Rug> PMID:7958926
- Ewsr1 (Ewing sarcoma breakpoint region 1): Ewsr1<tm1Sblee>/Ewsr1<tm1Sblee> PMID:17415412
